Set: cd48
Species: Homo sapiens
Database: Harmonizome dataset GeneRIF Biological Term Annotations
Description: CD48 molecule. This gene encodes a member of the CD2 subfamily of immunoglobulin-like receptors which includes SLAM (signaling lymphocyte activation molecules) proteins. The encoded protein is found on the surface of lymphocytes and other immune cells, dendritic cells and endothelial cells, and participates in activation and differentiation pathways in these cells. The encoded protein does not have a transmembrane domain, however, but is held at the cell surface by a GPI anchor via a C-terminal domain which maybe cleaved to yield a soluble form of the receptor. Multiple transcript variants encoding different isoforms have been found for this gene. [provided by RefSeq, Dec 2011] (NCBI Entrez Gene Database, 962)
Set type: biological term
Association: gene-biological term associations from literature-supported statements describing functions of genes
Measurement: association by literature curation

Genes (13):
IL18R1, CD48, IL2RB, RUNX3, PDCD1, IL18RAP, CD244, IL18, IL3, CD2, IL2RA, IL2RG, ICAM1
